Disease: combined oxidative phosphorylation deficiency 43
Species: Xenopus tropicalis
Database: Alliance of Genome Resources disease annotations
Description: A combined oxidative phosphorylation deficiency that has material basis in homozygous or compound heterozygous mutation in the TIMM22 gene on chromosome 17p13.3.
Identifier: DOID:0112116
Synonyms: COXPD43; TIMM22-RELATED DISORDER
Parent terms: is a autosomal recessive disease; is a combined oxidative phosphorylation deficiency
Evidence codes: IEA electronic annotation

Associated genes (1):
- timm22 (translocase of inner mitochondrial membrane 22 homolog): implicated via orthology, IEA based on TIMM22 (Hsa)
